Organism: Sus scrofa
Source: Gene Ontology annotations
Aspect: biological process
Evidence codes: IBA biological aspect of ancestor; IEA electronic annotation

Genes annotated directly (6):
- FAH (fumarylacetoacetate hydrolase): involved in, IBA; IEA
- GSTZ1 (glutathione S-transferase zeta 1): involved in, IEA
- HGD (homogentisate 1,2-dioxygenase): involved in, IEA; IBA
- HPD (4-hydroxyphenylpyruvate dioxygenase): involved in, IEA
- PAH (phenylalanine hydroxylase): involved in, IEA; IBA
- TAT (tyrosine aminotransferase): involved in, IBA; IEA

GO term: L-phenylalanine catabolic process
The chemical reactions and pathways resulting in the breakdown of L-phenylalanine.
Identifier: GO:0006559
Synonyms: L-phenylalanine breakdown; L-phenylalanine catabolism; L-phenylalanine degradation
Parent terms: is a amino acid catabolic process; is a aromatic amino acid catabolic process; is a proteinogenic amino acid catabolic process
